cellular component disassembly
Homo sapiens, Harmonizome dataset GO Biological Process Annotations 2023

A cellular process that results in the breakdown of a cellular component. (Gene Ontology, GO_0022411)

Link: http://amigo.geneontology.org/amigo/term/GO_0022411
Set type: biological process
Association: gene-biological process associations from curated gene annotations
Measurement: association by literature curation

Genes (47):
- ADAM10 (ADAM metallopeptidase domain 10)
- ADAM15 (ADAM metallopeptidase domain 15)
- ADAM8 (ADAM metallopeptidase domain 8)
- ADAMTS15 (ADAM metallopeptidase with thrombospondin type 1 motif 15)
- ADAMTS4 (ADAM metallopeptidase with thrombospondin type 1 motif 4)
- ADAMTS5 (ADAM metallopeptidase with thrombospondin type 1 motif 5)
- CAPG (capping actin protein, gelsolin like)
- CMA1 (chymase 1)
- CTSG (cathepsin G)
- CTSK (cathepsin K)
- CTSS (cathepsin S)
- CTSV (cathepsin V)
- DYRK3 (dual specificity tyrosine phosphorylation regulated kinase 3)
- ELANE (elastase, neutrophil expressed)
- EXOC8 (exocyst complex component 8)
- FLOT1 (flotillin 1)
- FURIN (furin, paired basic amino acid cleaving enzyme)
- GSN (gelsolin)
- KIF9 (kinesin family member 9)
- KLK4 (kallikrein related peptidase 4)
- KLK5 (kallikrein related peptidase 5)
- KLK7 (kallikrein related peptidase 7)
- LAMC1 (laminin subunit gamma 1)
- LCP1 (lymphocyte cytosolic protein 1)
- MMP1 (matrix metallopeptidase 1)
- MMP10 (matrix metallopeptidase 10)
- MMP11 (matrix metallopeptidase 11)
- MMP12 (matrix metallopeptidase 12)
- MMP13 (matrix metallopeptidase 13)
- MMP14 (matrix metallopeptidase 14)
- MMP15 (matrix metallopeptidase 15)
- MMP19 (matrix metallopeptidase 19)
- MMP2 (matrix metallopeptidase 2)
- MMP3 (matrix metallopeptidase 3)
- MMP7 (matrix metallopeptidase 7)
- MMP8 (matrix metallopeptidase 8)
- MMP9 (matrix metallopeptidase 9)
- NOXO1 (NADPH oxidase organizer 1)
- PLAAT1 (phospholipase A and acyltransferase 1)
- PLAAT3 (phospholipase A and acyltransferase 3)
- PLG (plasminogen)
- PRSS1 (serine protease 1)
- PRSS2 (serine protease 2)
- SH3PXD2B (SH3 and PX domains 2B)
- TMPRSS6 (transmembrane serine protease 6)
- TPSAB1 (tryptase alpha/beta 1)
- WASHC1 (WASH complex subunit 1)
